GDP-mannose pyrophosphorylase complex
Macaca mulatta, Gene Ontology annotations

A protein complex capable of catalyzing the reaction of GTP and mannose-1-phosphate to form GDP-mannose. The complex is a homodimer in most bacteria and a heterodimer in most eukaryotes. In humans, it is composed of a catalytic beta subunit (GMPPB) and a regulatory alpha subunit (GMPPA).

Identifier: GO:0120508
Synonyms: GMPPA-GMPPB complex
Parent terms: is a transferase complex, transferring phosphorus-containing groups
Aspect: cellular component
Evidence codes: IEA electronic annotation

Genes annotated directly (2):
- GMPPB (GDP-mannose pyrophosphorylase B): part of, IEA
- GMPPA (GDP-mannose pyrophosphorylase A): part of, IEA
